# OVOL3 (ovo like zinc finger 3)

Organism: Homo sapiens
Source: ChEA3 tissue library, urinary
Content: genes co-expressed with the factor in samples of this tissue

Co-expressed genes (300):
NUP85, FANCA, SLC25A19, LRRC45, DUS1L, RFC3, XPO5, WDR62, WRAP73, MYBBP1A, TOP3A, SRSF2, TICRR, KIF23, SRSF1, MYO19, AARS2, THOP1, CENPO, JMJD4, TRMT2A, RECQL4, FANCI, MAP6D1, ESPL1,
NUP155, ATAD2, RP11-564D11.3, CAD, COCH, EME1, RP11-573D15.1, TFDP1, STIL, POLE, ELAC2, NOP2, CEP72, PDCD2L, ZNF887P, BRIP1, NCAPD3, ATAD3A, CDC45, RFX6, LRRC14, RHOQP1, PGAM5, TEDC1, BUB3,
RANGAP1, FASN, KMT5A, MCM4, TEDC2, PDCD11, ZNF8-ERVK3-1, TTLL12, DDX12P, MCIDAS, HROB, AURKB, INCENP, CFAP119, IPO4, MCM7, TROAP, FANCB, CHAF1A, FOXD4L1, RP11-262H14.5, DDX55, TRIP13, PRDM13, EIF3B,
PRC1, ACP4, ZNF227, ALYREF, ZWINT, RUVBL2, TOP3B, CDCA3, KIF22, MCM10, ZMYND19, DRG2, TOB2P1, RFC5, FANCD2, TP73, TTK, DNMT1, BLM, RP11-315D16.2, SASS6, RAD54L, MCM5, NUP62, SARS2,
CDK1, CDC20, PPAN, TTF2, ZNF711, UBE2S, ZNF155, GINS1, TOMM40, ASF1B, GRWD1, UHRF1, GPI, UBA2, ANAPC7, TCF19, AC005307.3, PFAS, ZNF530, TRAIP, RP11-22B23.1, RCC1, BIRC5, TIGD3, GRK6,
LHB, GTF3C1, PUSL1, GTSE1, SLC7A5P1, KIF7, DNA2, IRAK1, MKI67, FOXD4, CDCA4, RAD18, KIFC1, EFTUD2, MYBL2, NUP188, TSSK5P, ATAD3B, TCOF1, AC004381.6, POLA1, CDC6, NOC2L, KIF11, CLSPN,
SRPK1, TNPO2, POLR3E, CCNF, DPF1, FLAD1, TSR1, LRWD1, FBXO5, XRCC3, CCNE1, XPO6, FBF1, SF3B3, FOXK2, NDOR1, NCAPG, ANAPC1, DEPDC1, ADCY3, GTF3C5, KIF4A, RACGAP1, PGAM1P7, CEP85,
MCM3, KPNA2, PRKDC, ERCC3, DPH2, PYCR3, PARPBP, NDC1, GEMIN4, SAPCD2, POLA2, AUNIP, TRIM65, BOP1, TRMU, MRPL4, WDR76, SENP3, PLK1, TPX2, MTFR2, UFSP1, DARS2, C9orf40, CTPS1,
RABL6, NSUN2, FANCG, MCMBP, KATNB1, MTHFD1, PIGW, POLR3H, ADISSP, CTB-60B18.10, RPS15AP11, ICMT, DUTP2, CCNE2, MPI, GCN1, RRM2, RRM1, EXOSC5, KIF20B, H2AX, KPNB1, CCDC138, PKN3, ORC1,
KIF14, TIPIN, SYCP2L, ACRV1, NUP133, SLC35D3, SNRPB, ZKSCAN8P1, RNF40, FIRRM, KIF24, CCT5, ZNF45, LMNB2, PIN1, PCGF6, SMPD4, FARSA, LINC02693, ZNF607, RAC3, CDC25C, FANCM, NEIL3, LETM1,
SPAG5, UBE2O, ENTR1, ARMC6, WRNIP1, CCDC78, KNSTRN, TCERG1, BYSL, RNASEH2A, POLR3A, RHBDD3, NUP88, SMARCD2, SENP3-EIF4A1, EXO1, MELK, SPRTN, KIF20A, CATSPERQ, PDSS1, HAUS5, DLX1, CDCA5, EXOSC2,
LRR1, SCML1, SNAP47, LIG1, YDJC, SIGMAR1, GPR151, NOP9, CLN6, TMPO, PKMYT1, OTX1, DHX30, SKA3, TUBG1, LIN9, CDCA7, NCLN, POLR1A, SKP2, DDX39A, PHKA1, SACK1D, EIF4G1, CARS2
